AMP-activated protein kinase activity (GO:0004679)
Mus musculus, miEAA, GO Annotations indirect mature

microRNAs (26):
- mmu-miR-340-5p
- mmu-miR-592-5p
- mmu-miR-144-3p
- mmu-miR-34b-5p
- mmu-miR-207
- mmu-miR-362-3p
- mmu-miR-466q
- mmu-miR-669n
- mmu-miR-1192
- mmu-miR-712-5p
- mmu-miR-350-3p
- mmu-miR-335-3p
- mmu-miR-495-3p
- mmu-miR-692
- mmu-miR-3473c
- mmu-miR-875-5p
- mmu-miR-149-5p
- mmu-miR-329-3p
- mmu-miR-451a
- mmu-miR-101b-3p
- mmu-miR-335-5p
- mmu-miR-669b-5p
- mmu-miR-669f-3p
- mmu-miR-291b-3p
- mmu-miR-3057-3p
- mmu-miR-362-5p
